TG(22:2(13Z,16Z)/20:4(5Z,8Z,11Z,14Z)/22:6(4Z,7Z,10Z,13Z,16Z,19Z))
Homo sapiens, Harmonizome dataset HMDB Metabolites of Enzymes

Link: http://www.hmdb.ca/metabolites/HMDB54539
Set type: metabolite
Association: protein-metabolite associations by manual literature curation
Measurement: association by literature curation

Genes (34):
APOA1, APOA4, APOA5, APOB, APOC3, APOE, CD36, CEL, CES1, CETP, CPT1A, CPT1B, CPT2, DGAT1, DGAT2, LIPA, LIPC, LIPE, LIPF, LIPG, LPL, MGLL, MOGAT1, MOGAT2, MOGAT3,
MTTP, P4HB, PLB1, PNLIP, PNLIPRP1, PNLIPRP2, PNPLA3, PNPLA4, SLC27A1
